# discoidin

Organism: Homo sapiens
Source: Harmonizome dataset GeneRIF Biological Term Annotations
Set type: biological term
Association: gene-biological term associations from literature-supported statements describing functions of genes
Measurement: association by literature curation

Genes (14):
COL3A1, MAPK3, CDH2, PTGS2, COL2A1, ITGA1, DDR2, MAPK1, ITGA2, NF1, JAK2, DDR1, RS1, ITGB1
